regulation of ergosterol biosynthetic process
Saccharomyces cerevisiae S288C, Gene Ontology annotations

Any process that modulates the frequency, rate or extent of the chemical reactions and pathways resulting in the formation of ergosterol.

Identifier: GO:0032443
Parent terms: is a regulation of sterol biosynthetic process; is a regulation of alcohol biosynthetic process
Regulates: regulates ergosterol biosynthetic process
Child terms with annotated genes: negative regulation of ergosterol biosynthetic process (1); positive regulation of ergosterol biosynthetic process (3)
Aspect: biological process
Evidence codes: IGI genetic interaction; IMP mutant phenotype

Genes annotated directly (3):
- YPL062W (uncharacterized protein): involved in, IMP PMID:30683746
- RSP5 (NEDD4 family E3 ubiquitin-protein ligase): involved in, IGI with MGA2 PMID:18771750; IGI with SPT23 PMID:18771750; IMP PMID:18771750
- DAP1 (Dap1p): involved in, IGI with ERG11 PMID:15713626; IMP PMID:17954932

Further genes annotated to more specific terms (4):
- ECM22 (Ecm22p)
- MOT3 (Mot3p)
- RRI1 (COP9 signalosome catalytic subunit RRI1)
- UPC2 (Upc2p)
